# MICA

Organism: Homo sapiens
Source: Enrichr library BioPlex 2017
Set type: proteins that physically interact with the named protein or belong to its complex
Resource: http://bioplex.hms.harvard.edu/

Genes (26):
PHF7, TCTN1, INSL5, FLVCR1, SCAMP1, EPHA7, PGLYRP3, ERLEC1, LYPD4, ADAP2, SCGB1D1, TNPO2, TAFA3, PTPRK, TNPO3, RYK, DEFA1, AAR2, GGH, AVP, TNFRSF10B, VAMP3, SPINK4, TAFAZZIN, TNFSF9,
DEFA5
